Organism: Mus musculus
Source: SMPDB, Enrichment Map gene sets
Note: members projected from human orthologs

Genes (7):
Itpr1 Gnb1 Adcy1 Lpar3 Plcb1 Akt1 Gng2

Pathway: Lysophosphatidic Acid LPA3 Signalling
Identifier: SMP0063755
